Phenotype: decreased promoter-enhancer looping during glucose starvation
Species: Schizosaccharomyces pombe
Database: PomBase single-locus phenotype annotations
Description: A cellular process phenotype in which promoter-enhancer looping occurs to a lower extent than normal when the cell is subject to glucose starvation. Promoter-enhancer looping is mediated by interactions between proteins bound to DNA at promoters and at enhancers, or by a single protein binding at both sites.
Identifier: FYPO:0006754
Synonyms: decreased promoter-enhancer looping during glucose depletion; decreased promoter-enhancer looping during glucose deprivation
Parent terms: is a abnormal chromosome organization

Genes whose perturbation gives this phenotype (2):
- php5 (CCAAT-binding factor complex histone fold subunit Php5): php5delta (deletion, Other) PMID:28934464
- rst2 (DNA-binding transcription factor, glucose starvation sensing, Rst2): rst2delta (deletion, Other) PMID:28934464
